Transcription factor: dpy-27 (Chromosome condensation protein dpy-27)
Organism: Caenorhabditis elegans
Source: TFLink, small- and large-scale evidence

Targets (1191):
metl-9, idhg-1, dif-1, rps-19, lron-14, SRP54, mig-5, vps-41, pqn-51, cya-1, mask-1, unc-6, his-2, lsd-1, vab-8, epg-7, rpi-2, sur-7, daf-3, tyra-2, smu-1, col-172, cav-2, sym-1, acox-1.6,
atf-6, pcaf-1, spr-2, ctf-4, lam-2, obr-3, ND4, cnp-3, wdr-5.2, clic-1, gem-1, ptrn-1, txdc-12.2, snx-17, piki-1, rpa-2, twf-2, col-85, sel-1, wve-1, haf-3, hic-1, cpt-2, glod-4, sng-1,
npp-3, sta-1, mtpn-1, mes-1, cnnm-3, rde-8, unc-112, dpy-27, tub-2, mig-13, tomm-20, sqd-1, sec-16A.2, nspc-18, kel-1, ubql-1, rpl-12, spp-22, clsp-1, eif-3.C, glt-4, ttbk-3, mdl-1, act-4, eat-17,
mekk-3, usp-33, lgl-1, zen-4, ttyh-1, wrt-9, ify-1, pdi-6, spe-8, czw-1, mdt-22, pde-4, hda-1, rilp-1, rig-1, imb-1, ptp-4A2, cutl-21, lec-9, fkh-2, rbm-39, tctn-1, chup-1, skr-21, zipt-11,
tofu-7, gpx-5, srv-7, slc-17.1, npp-8, mics-1, tmc-2, nhr-152, emre-1, mog-4, slc-25A21, stau-1, daf-16, srt-63, etr-1, ivns-1, kin-2, jkk-1, sft-4, mltn-13, col-170, ceh-21, sre-23, pigx-1, sqv-3,
rsd-3, simr-1, psa-3, igcm-3, gob-1, idhb-1, vab-3, lin-29, sek-1, comt-1, lin-46, meg-3, inx-5, dgk-2, pifk-1B, hmp-1, egl-43, mom-1, nrfl-1, rpl-41.2, scc-2, mrpl-20, col-169, lin-66, fust-1,
ntl-3, ifet-1, fipr-3, spp-13, ints-5, gas-1, unc-14, hrg-1, mrp-5, ile-2, cutl-29, eat-20, chst-1, unc-115, tag-52, lron-3, cox-5A, dhcr-7, gcsh-1, mct-6, snx-1, srr-10, mrp-4, aex-4, clu-1,
vha-1, ril-1, ceh-37, nhr-255, pdhk-2, mboa-7, col-180, fln-2, pafo-1, pgp-7, syg-1, cdf-1, bkip-1, nhr-178, acr-10, efl-1, rfc-4, rab-14, wrk-1, spas-1, flcn-1, zfp-3, ser-1, glb-13, nduf-9,
egg-5, ifd-1, smf-1, sprr-2, hst-2, pry-1, unc-98, hrpu-2, srd-44, gly-13, sdha-1, tsp-6, coel-1, pygl-1, mrp-2, calu-1, nas-15, tasp-1, fbp-1, odr-1, nspc-17, lpr-4, tra-4, rpl-11.2, dhs-30,
gly-12, lmp-2, clc-4, oga-1, phf-14, gfi-3, epg-6, pcn-1, par-2, jbts-14, his-24, nlp-45, smgl-2, timm-17B.1, igcm-4, mig-23, lst-2, wapl-1, nhr-32, ztf-13, dyf-6, drr-2, ent-2, mrp-1, rps-12,
hsd-2, wwp-1, sec-15, ceh-41, chd-3, stn-2, clpp-1, sco-1, kbp-4, sup-10, hst-3.2, lron-13, tmbi-4, hda-4, srpa-68, hsp-1, bar-1, ucr-2.1, lmp-1, dnj-14, bcat-1, mrpl-37, asb-2, chtl-1, sfxn-2,
mlt-9, syd-2, sdz-19, tth-1, hsp-3, ddp-1, dhhc-1, act-3, hosl-1, cct-1, srpa-72, sox-3, tnt-2, atg-3, mrps-17, aakg-3, gmeb-2, dlg-1, crn-4, gst-11, ran-5, pgp-5, fbxb-58, unc-89, reps-1,
phm-2, dnj-19, sem-2, nhr-91, fah-1, col-41, cox-6B, bra-1, frm-3, lact-7, eef-1G, pab-2, vwa-8, eif-3.B, ugt-46, trap-1, rpl-24, eef-1A.1, mdt-1.2, fbxb-84, col-61, dcs-1, hog-1, unc-18, tsp-21,
hpl-1, prp-19, dpyd-1, hlh-13, nhr-1, pbs-1, mans-3, hrpr-1, unc-96, del-5, tag-340, mlt-11, ttr-36, ife-4, fipr-17, hum-4, clec-113, wrt-4, sto-5, pkn-1, cal-5, phf-34, cept-1, ipp-5, unc-58,
ntl-11, hsp-43, rps-7, sul-1, pfd-3, ceclc-5, lnp-1, nhr-47, mrp-3, tmed-10, hyl-2, myrf-2, dao-3, dim-1, hsp-90, grk-1, tbc-11, glit-1, ncs-4, ile-1, jph-1, ptr-5, tag-123, pdp-1, rme-6,
maph-1.1, inx-3, clec-266, lin-54, npp-20, egl-30, ceh-89, cytb-5.1, acr-2, fkh-9, tnt-3, rei-2, akt-2, mup-2, kin-29, efn-3, gap-2, cdk-11.2, ugt-23, vpat-1, glr-8, myrf-1, cku-80, srbc-17, lrk-1,
gln-1, lsy-2, mdf-2, rpn-7, maa-1, ppk-3, mig-2, col-72, pcca-1, dyc-1, twk-44, alg-1, hpr-17, sek-3, inx, unc-27, twk-21, ztf-7, rgs-7, ced-8, nkb-3, phip-1, ucr-2.2, his-1, tag-65,
asns-2, nhr-35, cyn-10, ccz-1, lpr-6, mai-1, lgc-18, mtrr-1, pgp-6, kel-3, selt-1.1, ldb-1, nlp-53, rpl-3, inx-2, sec-61.A, egas-1, alr-1, mlc-2, tbb-4, fbxa-53, daf-12, plk-1, csq-1, gcy-33,
ogt-1, lst-6, flp-11, ptr-24, cdf-2, apa-2, cct-8, pccb-1, toca-1, cul-4, mbl-1, jmjd-3.2, trpp-9, atg-2, dmd-6, famk-1, pole-1, lgc-47, acl-4, dhs-25, vit-5, aqp-7, sar-1, ifa-1, nspa-9,
swsn-1, nhr-12, ubxn-3, rpl-23A.1, asg-2, fbxb-85, osm-5, kin-1, tmed-12, slo-2, hst-6, saeg-1, sec-3, atg-16.2, hsp-16.41, ari-1.4, dld-1, twk-23, asp-4, ceh-31, vha-15, vit-2, nfki-1, pqn-18, viln-1,
plrg-1, aps-2, gakh-1, dpy-23, oct-2, dhhc-9, lido-2, srv-21, suox-1, hil-3, atad-3, apb-1, asd-1, impt-1, ceh-93, alh-13, acr-12, plc-1, unc-84, ife-2, glr-6, mgl-1, ipla-6, nkat-3, epn-1,
his-48, cnnm-2, nhr-241, W01C8.5, dnj-7, rbm-25, ceh-40, tsp-8, lin-14, gst-27, ksr-1, sec-23, cest-8, atrn-1, taf-10, mig-15, pfk-1.1, unk-1, hrpa-2, sdc-2, gpa-12, sor-3, sep-1, set-12, sma-5,
cdk-4, cysl-1, sop-2, unc-108, rps-3A, fbxa-190, tlk-1, sax-1, wrt-6, scd-1, mlc-1, mab-7, dlc-1, aakg-4, enri-2, sec-61.G, klc-1, sorf-1, hot-1, fox-1, spat-3, wrt-3, taf-11.1, ifd-2, nck-1,
twk-28, blos-8, rnp-9, mam-6, oac-14, vit-1, che-2, ent-5, cyk-4, nas-10, myo-2, ets-5, snr-7, set-16, vha-12, snpc-4, prx-12, hil-7, metl-1, prx-3, tent-5, nlg-1, cest-13, daf-19, let-4,
tmem-218, pdr-1, ain-1, pcrg-1, let-2, snrp-40.1, col-185, abhd-3.2, dyf-11, mocs-1, pxn-2, sys-1, spc-1, nhr-28, ND2, rpn-3, sulp-3, cas-1, gyg-1, vps-52, rps-18, nlp-23, cyn-1, nhr-217, gck-4,
lig-4, ceh-28, ceh-30, rpl-15, ceh-39, fkb-6, cel-1, sel-10, uggt-1, tag-278, hil-2, hid-1, set-4, bet-2, nbet-1, atx-2, dop-6, paf-2, gst-36, cyn-8, flp-23, atf-4, csb-1, eor-2, ins-39,
alh-10, tsp-16, tap-1, ncam-1, lin-40, acd-3, elt-3, cdc-48.1, twk-5, pks-1, pqn-65, ags-3, cls-2, bed-1, cox-4, pcyt-2.2, fubl-3, ptr-4, immt-1, nrde-2, pqe-1, lin-15B, sftb-1, eas-1, acl-12,
phb-2, plpp-1.3, lbp-1, hsp-25, phf-33, ceh-99, pqn-62, din-1, par-5, rgs-9, lin-9, lev-8, hlh-19, rps-28, sdpn-1, tag-51, nmat-2, dhhc-14, acs-22, rba-1, rpl-22, nhx-1, vang-1, wip-1, sprp-4,
lin-36, sdc-1, jmjd-3.3, unc-1, ver-3, lpd-9, sid-5, mpz-5, rpl-35, mlcd-1, pqn-87, cah-4, pabp-2, srh-16, epg-9, clec-265, hlb-1, tps-1, skr-20, algn-5, acr-9, mxl-3, col-166, ilys-5, cdo-1,
acl-5, emb-4, rps-6, unc-7, odd-2, idh-2, tsp-20, sym-4, txdc-9, pqn-27, slcr-46.1, kin-20, cab-1, rsef-1, rpl-7A, got-1.2, mrps-35, coh-1, jmjc-1, nhr-48, mbk-1, zmp-5, htz-1, akap-17A, fib-1,
nfya-1, set-26, dyn-1, sli-1, nuc-1, nhr-71, plp-2, ND1, rsl-24D1, pdi-3, npp-14, sru-48, clh-5, sws-1, rpl-18A, unc-3, rsr-1, hmg-1.2, flp-14, fkb-1, sex-1, imp-3, serp-1.1, ctbp-1, hsp-16.2,
npp-1, mksr-1, nath-10, attf-2, act-2, tyra-3, skr-19, utx-1, sra-37, his-4, clc-1, sma-9, nas-39, hum-6, acdh-7, lev-9, lgx-1, sfxn-1.5, pqn-39, cebp-1, attf-5, fbxa-90, prmn-1, cfz-2, frpr-7,
cut-5, peb-1, rpb-11, dvc-1, nlp-76, mek-5, his-3, ift-43, cox-5B, puf-9, rrc-1, fkh-3, cutl-11, ceh-36, adt-2, spr-3, glb-33, erfa-3, dnj-13, dao-4, mtm-3, aat-3, suca-1, mop-25.1, irg-7,
mrpl-12, odr-2, gst-42, acs-17, ztf-3, vps-4, ife-3, gpa-9, yap-1, rhgf-1, syg-2, vha-8, vig-1, syd-9, tbc-7, nlf-1, kqt-1, tmed-4, top-2, mboa-3, acp-1, rgs-6, cdh-9, mdt-6, rab-18,
rig-3, set-8, lin-18, lido-6, cgef-1, tbc-1, apt-9, nduf-2.2, fbxa-222, sox-2, spe-48, test-1, iff-2, tbc-13, mrpl-49, tag-343, cogc-3, lfi-1, sto-1, rab-6.2, nhr-94, moc-1, hrpu-1, bus-8, clc-2,
mec-10, nhr-274, mab-20, cnk-1, nhl-2, nifk-1, emb-1, zig-4, col-183, alg-5, pqn-59, nhr-120, mek-1, mob-2, ssr-2, hlh-11, lim-6, sre-1, nrde-3, pde-3, pdi-2, exc-1, acer-1, tag-294, ugt-50,
hex-3, xol-1, sgca-1, usp-3, sod-3, taf-7.1, taf-4, fbxb-114, ubxn-2, nefr-1, ref-2, zig-2, ekl-5, rsa-2, xtr-1, aco-1, ints-4, cht-1, ergi-3, smc-4, hsp-60, efhc-1, nlp-3, sad-1, sri-5,
nnt-1, vps-45, lgc-58, nspc-20, ppm-1.A, unc-78, cnnm-4, set-30, lpr-3, pfn-2, rbg-1, thoc-5, dnj-9, hpk-1, ceh-43, trap-2, irk-2, his-71, pbs-3, cest-26, let-70, cka-2, aakg-1, rbc-1, dhs-27,
ins-36, gpn-1, txt-2, phf-31, sur-5, trap-3, tars-1, mif-4, cyp-13B1, ttc-7, mec-7, tos-1, tbx-34, meg-4, cls-3, vhl-1, rpl-37A, rga-8, sups-1, slcf-1, dve-1, fbxa-120, acbp-6, nlp-66, lgc-16,
aagr-4, tmem-135, smcl-1, col-87, math-33, rps-10, let-767, nmur-1, pola-1, cest-16, elt-2, sdn-1, cdk-5, pde-2, drap-1, rpb-7, dhs-2, svh-5, pbrm-1, larp-1, dmd-4, clec-258, slt-1, nlp-10, lpr-5,
egl-13, ftt-2, grd-1, pix-1, mff-2, abu-12, itx-1, ced-5, dct-12, mrps-28, ima-1, prx-1, acl-1, zipt-7.2, nop-1, git-1, hsr-9, cul-3, gln-3, manf-1, gei-15, mma-1, hbl-1, ipla-2, rpn-2,
tsp-17, nipi-3, nhr-3, hsp-70, lea-1, rme-4, lect-2, ahcy-1, gcc-1, ruvb-2, dro-1, mig-38, snf-12, sel-12, pat-6, eif-2Bdelta, ttr-37, dpy-22, cest-3, nspc-15, mrck-1, num-1, pek-1, apm-3, sym-3,
mff-1, sav-1, taf-3, atg-16.1, mua-6, pck-2, nono-1, ddr-2, sem-5, hsp-12.3, sec-61.B, dhhc-10, spd-5, egrh-1, nra-3, unc-97, cids-2, gpd-3, eel-1, set-21, mut-15, dhs-8, nep-26, nas-38, tag-275,
mdt-26, ceh-1, clec-129, ham-2, knl-3, pat-9, cca-1, ska-3, denn-4, rpl-28, memb-1, rab-5, sucl-1, col-106, arrd-23, abl-1, poml-4, vem-1, cpd-2, aak-2, nhr-286, csn-1, pha-2, rol-6, gmeb-1,
poml-1, nlp-67, his-40, unc-23, tbc-18, sams-1, dgn-1, nphp-1, rpn-11, ndfl-4, pept-1, zig-12, pgp-14, lin-25, ret-1, ser-2, chmp-7, ift-81, olrn-1, dbt-1, ttr-6, nhr-25, enri-1, dct-1, act-1,
set-6, pcdr-1, rpn-13, pak-1, npp-6, fbxa-150, syx-2, rab-30, dhhc-4, gpd-2, sms-2, ifta-1, lgc-21, F57C12.5e, mdt-19, lips-1, lin-7, dyf-7, lin-38, gcp-2.2, tatn-1, lgc-11, erh-1, ajm-1, fkb-7,
dhs-28, col-173, tba-9, pag-3, sel-7, glb-17, adm-4, glb-5, apy-1, mtm-5, rgs-2, tsp-14, gcy-11, gbb-1, sir-2.1, nhr-40, ric-19, cup-14, hsp-110, crt-1, sec-22, inx-1, cyc-2.1, fbxa-141, spp-14,
mct-4, hif-1, adm-2, acbp-3, nhx-5, sto-4, kynu-1, lst-5, ncr-1, sir-2.2, asp-1, frpr-1, nucb-1, got-2.2, pqn-36, rund-1
